# Prostanoid receptor

Organism: Homo sapiens
Source: Harmonizome dataset InterPro Predicted Protein Domain Annotations
Set type: protein domain
Association: protein-protein domain associations by sequence similarity to domain signatures
Measurement: association by computational motif search

Genes (8):
PTGDR, PTGER1, PTGER2, PTGER3, PTGER4, PTGFR, PTGIR, TBXA2R

Link: https://www.ebi.ac.uk/interpro/entry/IPR008365
